Organism: Candida albicans SC5314
Source: Gene Ontology annotations
Aspect: biological process
Evidence codes: IEA electronic annotation

Genes annotated directly: acts upstream of or within, IEA (4):
- CDC14 (phosphoprotein phosphatase)
- CDC28 (cyclin-dependent serine/threonine-protein kinase)
- CDC5 (polo kinase)
- MOB1 (Mob1p)

GO term: positive regulation of septation initiation signaling
Any process that activates or increases the frequency, rate or extent of septation initiation signaling.
Identifier: GO:0031031
Synonyms: positive regulation of septation initiation network; positive regulation of septation initiation signalling; up regulation of septation initiation signaling; up-regulation of septation initiation signaling; upregulation of septation initiation signaling
Parent terms: is a regulation of septation initiation signaling; is a positive regulation of small GTPase mediated signal transduction
Regulates: positively regulates septation initiation signaling
